Organism: Homo sapiens
Source: Harmonizome dataset Rummagene Transcription Factor Associations 2026
Set type: transcription factor
Association: gene-transcription factor associations from automated text-mining of biomedical literature
Measurement: association by text-mining

Genes (53):
ARFRP1 ARPC1B ART5 BMPR2 C9 CCDC3 CCL20 CETP CGREF1 CHAD CYP11A1 CYS1 DCHS2 DDX60L DNAH6 EIF5B ELOVL2 ERRFI1 F2RL1 FBXO28 FPR3 GALNT3 GCLM GJA4 IDH2
IFRD1 ITM2B KCNC2 LDB2 MED13 MT1M NBPF15 NDUFA2 NPHP3 NUB1 NUSAP1 PCSK6 PKD2 PRDX4 PROX1 PRSS12 RFFL RIC3 RNF138 SCRN2 SIGLEC1 SLC5A11 SNTG1 STAT1 UGT2B15
ZFHX4 ZGPAT ZNF580

Gene set: PMC12211054-spectrum.00100-25-s0002.pdf-6-FOXN4_FOXN4
Study: PMC12211054
